Organism: Homo sapiens
Source: Enrichr library Azimuth 2023
Set type: marker genes of a cell type
Resource: https://azimuth.hubmapconsortium.org/

Genes (9):
- ACACB (acetyl-CoA carboxylase beta)
- ADIPOQ (adiponectin, C1Q and collagen domain containing)
- FASN (fatty acid synthase)
- G0S2 (G0/G1 switch 2)
- GHR (growth hormone receptor)
- PDE3B (phosphodiesterase 3B)
- PLIN1 (perilipin 1)
- PPARG (peroxisome proliferator activated receptor gamma)
- PRKAR2B (protein kinase cAMP-dependent type II regulatory subunit beta)

Gene list: Heart-L1-Adipocyte
